Interleukin-27 (IL27)
Therapeutic Target Database, clinical trial target

Gene: IL17D
Synonyms: UNQ3096/PRO21175; Interleukin27; Interleukin17D; Interleukin-17D; IL-27; IL-17D
Class: Cytokine: interleukin
Function: Induces expression of IL6, CXCL8/IL8, and CSF2/GM-CSF from endothelial cells.

Drugs by highest clinical status
Phase 1: SRF388
